PD180883
Homo sapiens, Probes & Drugs

Targets (5):
- CA1 (carbonic anhydrase 1): biochemical pActivity 6.08
- CA12 (carbonic anhydrase 12): biochemical pActivity 7.22
- CA2 (carbonic anhydrase 2): biochemical pActivity 7.94
- CA9 (carbonic anhydrase 9): biochemical pActivity 6.8
- MAPT (microtubule associated protein tau): biochemical pActivity 4.4
